Relations of Homo sapiens CCDC7 in MSigDB transcription factor motif sets, through Pathway Commons

CCDC7 has its expression controlled by ZEB1.